Relations of Homo sapiens SULT2A1 in curated interaction databases, through Pathway Commons

SULT2A1 interacts with HNF4A (BIND) [PMID 14988562]; NIF3L1 (IntAct/BioGRID) [PMID 32296183]; PRDX4 (BioGRID) [PMID 21988832]; RAF1 (BioGRID) [PMID 36244648]; STAT3 (IntAct/BioGRID) [PMID 21988832]; STK3 (BioGRID) [PMID 21988832]; SULT1B1 (IntAct/BioGRID) [PMID 25416956, 32296183]; TMX1 (IntAct/BioGRID) [PMID 21988832]; ZRANB1 (BioGRID) [PMID 35944360].